GeneRIF Biological Term Annotations
Organism: Homo sapiens
Source: Harmonizome
Statements describing functions of genes distilled from biomedical publications

C4B, NAMPT, SF3B1 (proportionate)
ADCY2, CDH1, MSH2, PTPN11, SPARCL1, TP53 (sparcl1; SPARC-like 1 (hevin).  (NCBI Entrez Gene Database, 8404))
S100A2, TP53 (p53s100a2)
HLA-G, JAK2, TLR2, TLR9 (monomorphic)
CSF2, CSF3, HNF1A, MMP14, PSMD3 (csf3; colony stimulating factor 3 (granulocyte). The protein encoded by this gene is a cytokine that controls the production, differentiation, and function of granulocytes. The active protein is found extracellularly. Alternatively spliced transcript variants have been described for this gene. [provided by RefSeq, May 2010] (NCBI Entrez Gene Database, 1440))
CYP24A1, FDX1, FDXR, FHIT, VDR (ferredoxin)
TP53BP2, TP73 (p53p73)
TP63, YAP1 (serine127)
BRAF, DMD (ssca)
ANKRD27, RAB21, RAB5A, RIN1, VAMP7 (vps9)
CYP1A1, CYP1A2, HSF1, SLC1A2, SMAD2, TRPC5 (riluzole)
CD163, HMOX1, IL10, IL18, IL18BP, IL1B (sjia)
MIR23A, MIR24-2, MIR27A (mir23a27a242)
HOXC13, PARP1, SUPT20H (c13)
CYP2D6, HLA-B (sacroiliac)
NR4A1, PTGFR (bimatoprost)
PDGFA, PDGFB, TGFB1 (ph5)
AGXT, APOH, DHFR, HSPD1, IFNG, IL10 (groel)
CPN1, HSPE1 (cpn)
BAX, BCL2, CASP3, CDKN1A, KDR, VEGFA (notoginseng)
IL4, MEST, TNF (multifetal)
HLA-B, SLC6A4 (threatening)
APOE, ASXL1, TP53 (p04)
COMP, DYM, IGF1, CCN6 (osteochondrodysplasias)
FOXP3, NIN, NINL (nip)
CXCL10, FLI1, IFNG, IL10, MMP9, TNF (braziliensis)
ABL1, BCR, KIT, SYK (gleevec)
TGFB1, TGFBR2 (e142)
DACT1, SESTD1, TRPC4, TRPC5 (sestd1; SEC14 and spectrin domains 1.  (NCBI Entrez Gene Database, 91404))
ALMS1, RPGRIP1L (alstrom)
